Gene set: ZBTB40-IT1
Species: Homo sapiens
Database: Enrichr library lncHUB lncRNA Co-Expression
Set type: genes whose expression correlates most with the named gene across public RNA-seq samples
Resource: https://amp.pharm.mssm.edu/lnchub/

Genes (100):
- TET2 (tet methylcytosine dioxygenase 2)
- RSKR (ribosomal protein S6 kinase related)
- ADGRE2 (adhesion G protein-coupled receptor E2)
- TNRC6B (trinucleotide repeat containing adaptor 6B)
- AGO3 (argonaute RISC catalytic component 3)
- ATG16L2 (autophagy related 16 like 2)
- BIN2 (bridging integrator 2)
- ATP8B4 (ATPase phospholipid transporting 8B4 (putative))
- NPIPB6 (nuclear pore complex interacting protein family member B6)
- ARRDC5 (arrestin domain containing 5)
- PHIP (PHIP subunit of CUL4-Ring ligase complex)
- NUTM2G (NUT family member 2G)
- FLT3 (fms related receptor tyrosine kinase 3)
- NCKAP1L (NCK associated protein 1 like)
- S100Z (S100 calcium binding protein Z)
- NKTR (natural killer cell triggering receptor)
- DOCK8 (dedicator of cytokinesis 8)
- GOLGA8K (golgin A8 family member K)
- GOLGA8H (golgin A8 family member H)
- PLCB2 (phospholipase C beta 2)
- USP15 (ubiquitin specific peptidase 15)
- SPDYE21 (speedy/RINGO cell cycle regulator family member E21)
- TEX52 (testis expressed 52)
- RGL4 (ral guanine nucleotide dissociation stimulator like 4)
- HELZ (helicase with zinc finger)
- ARL17A (ARF like GTPase 17A)
- ARL17B (ARF like GTPase 17B)
- CSF3R (colony stimulating factor 3 receptor)
- CCNL1 (cyclin L1)
- NPIPB9 (nuclear pore complex interacting protein family member B9)
- DOCK2 (dedicator of cytokinesis 2)
- ZNF808 (zinc finger protein 808)
- RGS18 (regulator of G protein signaling 18)
- TMPPE (transmembrane protein with metallophosphoesterase domain)
- CD33 (CD33 molecule)
- MPHOSPH9 (M-phase phosphoprotein 9)
- NFE2 (nuclear factor, erythroid 2)
- CLEC12A (C-type lectin domain family 12 member A)
- DOCK5 (dedicator of cytokinesis 5)
- DENND3 (DENN domain containing 3)
- ZNF609 (zinc finger protein 609)
- RASGRP4 (RAS guanyl releasing protein 4)
- KMT2A (lysine methyltransferase 2A)
- GOLGA8Q (golgin A8 family member Q)
- ZNF852 (zinc finger protein 852)
- INPP5D (inositol polyphosphate-5-phosphatase D)
- P2RX1 (purinergic receptor P2X 1)
- ZMYM6 (zinc finger MYM-type containing 6)
- SMG1 (SMG1 nonsense mediated mRNA decay associated PI3K related kinase)
- CBL (Cbl proto-oncogene)
- NPIPB8 (nuclear pore complex interacting protein family member B8)
- SPDYE1 (speedy/RINGO cell cycle regulator family member E1)
- ATAD5 (ATPase family AAA domain containing 5)
- DNAH1 (dynein axonemal heavy chain 1)
- PARVG (parvin gamma)
- BTBD18 (BTB domain containing 18)
- SPDYE2B (speedy/RINGO cell cycle regulator family member E2B)
- LINGO3 (leucine rich repeat and Ig domain containing 3)
- LRRC37A (leucine rich repeat containing 37A)
- HNRNPH1 (heterogeneous nuclear ribonucleoprotein H1)
- SPDYE5 (speedy/RINGO cell cycle regulator family member E5)
- GOLGA8R (golgin A8 family member R)
- MACROH2A1 (macroH2A.1 histone)
- CCDC200 (coiled-coil domain containing 200)
- GAPT (GRB2 binding adaptor protein, transmembrane)
- RBM33 (RNA binding motif protein 33)
- TEC (tec protein tyrosine kinase)
- ITGA4 (integrin subunit alpha 4)
- GOLGA8O (golgin A8 family member O)
- SPN (sialophorin)
- CARD8 (caspase recruitment domain family member 8)
- KMT2D (lysine methyltransferase 2D)
- PIK3CG (phosphatidylinositol-4,5-bisphosphate 3-kinase catalytic subunit gamma)
- ZNF207 (zinc finger protein 207)
- SPDYE2 (speedy/RINGO cell cycle regulator family member E2)
- SPDYE16 (speedy/RINGO cell cycle regulator family member E16)
- IRAK3 (interleukin 1 receptor associated kinase 3)
- EBLN2 (endogenous Bornavirus like nucleoprotein 2)
- SIRPB2 (signal regulatory protein beta 2)
- SPDYE6 (speedy/RINGO cell cycle regulator family member E6)
- MLLT10 (MLLT10 histone lysine methyltransferase DOT1L cofactor)
- SON (SON DNA and RNA binding protein)
- AGO4 (argonaute RISC component 4)
- CNTRL (centriolin)
- GAB3 (GRB2 associated binding protein 3)
- SRRM2 (serine/arginine repetitive matrix 2)
- LRRC37A2 (leucine rich repeat containing 37 member A2)
- MYO1F (myosin IF)
- TSPAN32 (tetraspanin 32)
- TSSK4 (testis specific serine kinase 4)
- WDFY2 (WD repeat and FYVE domain containing 2)
- MIS18BP1 (MIS18 binding protein 1)
- ZNF169 (zinc finger protein 169)
- PIKFYVE (phosphoinositide kinase, FYVE-type zinc finger containing)
- SYNE3 (spectrin repeat containing nuclear envelope family member 3)
- PRAM1 (PML-RARA regulated adaptor molecule 1)
- OGT (O-linked N-acetylglucosamine (GlcNAc) transferase)
- ANKRD44 (ankyrin repeat domain 44)
- NPIPB5 (nuclear pore complex interacting protein family member B5)
- C11orf21 (chromosome 11 open reading frame 21)
